# OPM2 HAEMATOPOIETIC AND LYMPHOID TISSUE

Organism: Homo sapiens
Source: Enrichr library Cancer Cell Line Encyclopedia
Set type: genes highly expressed in a cancer cell line relative to other lines
Resource: https://portals.broadinstitute.org/ccle/home

Genes (296):
ST8SIA4, AMPD1, LIME1, LONP1, RELN, LOC100128840, ADGRD1, LOC100506259, LRRC39, CD48, CD28, SLC25A20, SCN2A, ZBP1, FAM209A, PIM2, PPM1M, ARIH2OS, DCAF8, ATP1A2, ASF1A, COL4A3, HBB, LINC02877, LINC01512,
FGFR3, SEC63, ALKBH5, OR2K2, PLAAT2, SSR2, TNFRSF17, FICD, TTN, LCORL, PAQR6, LOC100505518, APOBEC4, NLRP11, ENAM, SLC1A5, UNC13C, OLAH, GNG7, SPCS2, SLAMF7, LCA5L, LOC100129917, CDNF, HOOK3,
EPCIP-AS1, MIA2, EAF2, CPEB3, JCHAIN, STAT2, SLC35F1, FBXO40, ANKDD1A, GUCY1A1, GHITM, RERGL, ALDH1L2, LINC00304, SILC1, MEF2C, ABCD2, ANKFN1, LOC723809, CFAP53, GTPBP2, AARS1, SPTY2D1, ZBTB37, ZNF441,
ZCCHC8, LOC100128909, ISM2, TRAF6, LOC100507321, BIN2, SLC23A1, UTP3, RNF32, ENDOU, CHIC1, LOC100507670, LTAP1, BET1L, EYA1, WDR17, MYOM2, MYBPC2, PLAC1, MAF, LOC286184, DNAJC1, CDC73, IL10RA, GPRC5D,
CFAP70, IRF4, LRRC4C, MAGEC1, LOC338817, MPPED2, PAOX, GON4L, TDO2, UVSSA, CCDC163, CFAP47, EPC1, TMEM8B, SREBF1, LOC340107, RPRD2, CCT6B, INSR, GPR63, MKX, PTP4A3, KIF21B, PREPL, PDE3B,
ZC3H12B, ERCC4, LOC116437, ADORA2A, NSD2, SNX18, MYH1, ZC2HC1B, STIM1, RNF170, OGFOD2, INPP4A, LOC100506469, UFM1, CASP10, FLJ31104, KANSL1L, RFX1, OCLM, COL24A1, CEACAM21, WBP2NL, LOC100505676, SESN2, LY9,
JSRP1, FBXW7, BCLAF3, TSEN15, LOC100507652, CISD2, DGKH, RNF187, ERN1, LOC100507501, LOC100131733, ASH1L, MUC13, ARF1, MIR4453HG, GPRIN3, CES5A, EDEM3, TIGIT, LOC100134713, PIH1D2, FGF21, DNAAF1, DXO, LINC02909,
FBH1, DENND1B, NRG3, LOC100506606, LOC646762, CNTN5, PYROXD1, STBD1, GPR171, LMBRD2, ANO4, DESI1, MAGEB18, MAGEA1, GABRB2, CFAP92, FMNL1, HAGH, KCNN3, ATF6, RFPL3S, LEFTY2, SRRM5, WDR64, TRPM8,
SLCO4C1, HTR1B, NBEAL1, UBE2K, VAMP2, CTAG2, MORC1, ARHGAP30, BMF, TENT5C, FAM86C1P, USP2, CPNE5, FANCD2OS, TRAM1, UBXN4, ASB2, CLEC7A, CYP26A1, LOC100147773, ARHGEF2, LINC01590, ITGB7, HBD, METTL18,
GRIK4, DCAF4L1, C19orf73, PEX11B, LOC285326, IL21R, PLRG1, TNN, PRDM1, MINDY1, RNF10, DICER1-AS1, CCDC159, PDIA2, MEF2D, DOK2, B4GALT3, POU2AF1, HAX1, CCR1, SLC10A7, AMIGO3, LOC100131096, SUB1, DCC,
MACROD2, RAB36, PRCC, FAM30A, TK2, MRPS14, FAM218A, INHBE, PLEKHH3, P2RY6, BMP6, FLRT1, IGLV3-25, LOC100507530, TEX19, DYNLRB2, DNAJB9, SWT1, KLHL20, HTR2C, TMEM232, BEST1, HECW1, ARHGEF12, SERP1,
HNRNPU, METTL25B, MZB1, ARMC12, IFNAR2, ZMAT1, LOC100505930, GUSBP11, NAP1L2, PLD4, CCSAP, GATAD2B, ASXL3, IGLL3P, PRKAG3, COMMD3, GAS2, USP6, CCR10, KLHDC7B, PIERCE2
